# stomach proventricular region lumen

Organism: Mus musculus
Source: Alliance of Genome Resources curated wild-type expression
Aspect: anatomical structure

Genes expressed here (3):
- Akr1c6 (aldo-keto reductase family 1, member C6): (TS23, RNA in situ) PMID:21267068
- Atp1b1 (ATPase, Na+/K+ transporting, beta 1 polypeptide): (TS23, RNA in situ) PMID:21267068
- Slc2a1 (solute carrier family 2 (facilitated glucose transporter), member 1): (TS23, RNA in situ) PMID:21267068

Identifier: EMAPA:18384
Parent terms: part of stomach proventricular region; part of stomach lumen
